# type I activin receptor binding

Organism: Macaca mulatta
Source: Gene Ontology annotations
Aspect: molecular function
Evidence codes: IEA electronic annotation

Binding to a type I activin receptor.

Genes annotated directly (3):
- NODAL (nodal growth differentiation factor): enables, IEA
- CRIPTO (cripto, EGF-CFC family member): enables, IEA
- SMAD6 (SMAD family member 6): enables, IEA

Identifier: GO:0070698
Parent terms: is a activin receptor binding
